terpenoid metabolic process
Homo sapiens, Gene Ontology annotations

The chemical reactions and pathways involving terpenoids, any member of a class of compounds characterized by an isoprenoid chemical structure and including derivatives with various functional groups.

Identifier: GO:0006721
Synonyms: terpenoid metabolism
Parent terms: is a isoprenoid metabolic process
Child terms with annotated genes: sesquiterpenoid metabolic process (3); triterpenoid metabolic process (1); monoterpenoid metabolic process (6); diterpenoid metabolic process (94); terpenoid biosynthetic process (22); terpenoid catabolic process (8); carotenoid metabolic process (2); geranyl diphosphate metabolic process (3); geranylgeranyl diphosphate metabolic process (9); farnesyl diphosphate metabolic process (4)
Aspect: biological process
Evidence codes: IEA electronic annotation

Genes annotated directly: involved in, IEA (4):
- CYP2C8 (cytochrome P450 family 2 subfamily C member 8)
- CYP2C9 (cytochrome P450 family 2 subfamily C member 9)
- CYP2C18 (cytochrome P450 family 2 subfamily C member 18)
- CYP2C19 (cytochrome P450 family 2 subfamily C member 19)

Further genes annotated to more specific terms (107):
ALDH1A2, BCO2, CES2, RDH8, RDH14, PNPLA4, SDR16C5, SCPEP1, HMGCS1, AKR1B15, MVD, DHRS4L1, DHRS3, CLPS, DPM3, AOX1, UGT1A7, DHRS9, ALDH1A3, ADH6, SRD5A1, LSS, AKR1B10, CYP4V2, CYP3A7,
ALDH8A1, APOM, DGAT1, PNLIP, RDH16, TTR, RDH11, APOE, RBP3, RLBP1, PLPP6, LDLR, LRP1, LIPE, PMVK, DHRS7, ALDH1A1, RARRES2, UGT1A3, CYP26C1, MVK, FDFT1, ADH1A, ADH4, ADH1C,
PECR, AKR1C4, IDI1, RBP1, CYP2W1, RBP4, SDR9C7, CES1, ADH1B, CYP3A5, LRP2, LRP8, RBP2, CYP26B1, CYP1B1, HMGCR, HSD17B6, RGR, MOGAT3, LRAT, RDH10, RETSAT, UGT1A9, ALDH3A2, CYP26A1,
DHRS4, DGAT2, DPM2, CYP2S1, RDH13, CYP2E1, GGPS1, AKR1C1, BCO1, DPM1, CYP1A1, DHRS4L2, PNPLA2, LPL, PLB1, CYP3A4, CYP27C1, CEL, AKR1B1, CES1P1, RDH5, FDPS, RPE65, CYP2D6, AWAT2,
ABCA4, RDH12, UGT1A8, UGT1A1, ADH7, CYP1A2, AKR1C3
